Kinome_450
Homo sapiens, DSigDB

Evidence: kinase inhibitor profiling, Roche panel

Targets (14):
- FLT4 (fms related receptor tyrosine kinase 4): Ki 6.30957 nM
- FLT3 (fms related receptor tyrosine kinase 3): Ki 12.5893 nM
- KIT (KIT proto-oncogene, receptor tyrosine kinase): Ki 3.16228 nM
- PDGFRA (platelet derived growth factor receptor alpha): Ki 2.51189 nM
- LCK (LCK proto-oncogene, Src family tyrosine kinase): Ki 3.98107 nM
- FLT1 (fms related receptor tyrosine kinase 1): Ki 6.30957 nM
- LYN (LYN proto-oncogene, Src family tyrosine kinase): Ki 10.0 nM
- RET (ret proto-oncogene): Ki 3.16228 nM
- BLK (BLK proto-oncogene, Src family tyrosine kinase): Ki 10.0 nM
- CSF1R (colony stimulating factor 1 receptor): Ki 6.30957 nM
- PDGFRB (platelet derived growth factor receptor beta): Ki 1.25893 nM
- AURKA (aurora kinase A): Ki 6.30957 nM
- AXL (AXL receptor tyrosine kinase): Ki 6.30957 nM
- ABL1 (ABL proto-oncogene 1, non-receptor tyrosine kinase): Ki 3.16228 nM
